heparan sulfate proteoglycan biosynthetic process
Arabidopsis thaliana, Gene Ontology annotations

The chemical reactions and pathways resulting in the formation of heparan sulfate proteoglycans, which consist of a core protein linked to a heparan sulfate glycosaminoglycan. The heparan sulfate chain is composed of the repeating disaccharide unit beta-(1,4)-N-acetyl-D-glucosamine-alpha-(1,4)-hexuronic acid, the former being either sulfated or deacetylated on its amino group as well as sulfated on one of its hydroxyl groups, and the latter being e a mixture of sulfated and nonsulfated D-glucuronic and L-iduronic acids. Heparan sulfate chains are covalently linked to serine/threonine residues (O-linked) of the core protein via a tetrasaccharide linker sequence (xylose-galactose-galactose-glucuronate).

Identifier: GO:0015012
Synonyms: heparan sulfate proteoglycan anabolism; heparan sulfate proteoglycan biosynthesis; heparan sulfate proteoglycan formation; heparan sulfate proteoglycan synthesis; heparan sulphate proteoglycan biosynthesis; heparan sulphate proteoglycan biosynthetic process
Parent terms: is a proteoglycan biosynthetic process; is a heparan sulfate proteoglycan metabolic process; is a protein O-linked glycosylation via xylose
Aspect: biological process
Evidence codes: IBA biological aspect of ancestor

Genes annotated directly (1):
- TPST (tyrosylprotein sulfotransferase): involved in, IBA
